Organism: Homo sapiens
Source: KEA3, Cheng.PPI library
Content: binding partners compiled by Cheng and colleagues

Interacting proteins (13):
- EPHA7 (EPH receptor A7)
- EFNA2 (ephrin A2)
- ADAM10 (ADAM metallopeptidase domain 10)
- EFNA5 (ephrin A5)
- RBM18 (RNA binding motif protein 18)
- RUFY2 (RUN and FYVE domain containing 2)
- EFNA1 (ephrin A1)
- PIM1 (Pim-1 proto-oncogene, serine/threonine kinase)
- EFNB2 (ephrin B2)
- CRK (CRK proto-oncogene, adaptor protein)
- TP53 (tumor protein p53)
- CALM1 (calmodulin 1)
- RUFY1 (RUN and FYVE domain containing 1)

Kinase: EPHA3 (EPH receptor A3)
